larval dorsal multidendritic neuron ddaA
Drosophila melanogaster, Alliance of Genome Resources curated wild-type expression

Larval class III multidendritic neuron whose cell body is relatively ventroposterior compared to other multidendritic neurons in the dorsal sensory cluster (Grueber et al., 2002; Orgogozo and Grueber, 2005).

Identifier: FBbt:00002025
Parent terms: is a larval dorsal multidendritic neuron; is a larval multidendritic class III neuron
Child terms with annotated genes: abdominal dorsal multidendritic neuron ddaA (2)

Genes expressed here (3):
- ct (cut): (embryonic stage 16, immunohistochemistry) PMID:12654247
- RluA-1 (RluA pseudouridine synthase 1): (third instar larval stage, in situ reporter) PMID:33028630
- tutl (turtle): (third instar larval stage, immunohistochemistry) PMID:19783736; (third instar larval stage, in situ reporter) PMID:21811639

Further genes annotated to more specific terms (2):
- nompC (no mechanoreceptor potential C)
- dar1 (dendritic arbor reduction 1)
